Organism: Homo sapiens
Source: Gene Ontology annotations
Aspect: biological process
Evidence codes: IMP mutant phenotype

Genes annotated directly (1):
- NSD1 (nuclear receptor binding SET domain protein 1): acts upstream of or within, IMP PMID:20837538

Further genes annotated to more specific terms (29):
- TENM1 (teneurin transmembrane protein 1)
- BRAF (B-Raf proto-oncogene, serine/threonine kinase)
- EGFR (epidermal growth factor receptor)
- STK4 (serine/threonine kinase 4)
- ARAF (A-Raf proto-oncogene, serine/threonine kinase)
- DMTN (dematin actin binding protein)
- IFNG (interferon gamma)
- IL11 (interleukin 11)
- LIF (LIF interleukin 6 family cytokine)
- AKT1 (AKT serine/threonine kinase 1)
- IRGM (immunity related GTPase M)
- CREBL2 (cAMP responsive element binding protein like 2)
- TRIM6 (tripartite motif containing 6)
- STOX1 (storkhead box 1)
- PAQR3 (progestin and adipoQ receptor family member 3)
- PTEN (phosphatase and tensin homolog)
- MAD2L2 (mitotic arrest deficient 2 like 2)
- CNKSR3 (CNKSR family member 3)
- IP6K2 (inositol hexakisphosphate kinase 2)
- RAF1 (Raf-1 proto-oncogene, serine/threonine kinase)
- IL6 (interleukin 6)
- PDCD10 (programmed cell death 10)
- NLRP2B (NLR family pyrin domain containing 2B)
- GADD45A (growth arrest and DNA damage inducible alpha)
- OSM (oncostatin M)
- SPRY2 (sprouty RTK signaling antagonist 2)
- ERCC6 (ERCC excision repair 6, chromatin remodeling factor)
- RASSF2 (Ras association domain family member 2)
- CNOT9 (CCR4-NOT transcription complex subunit 9)

GO term: regulation of peptidyl-serine phosphorylation
Any process that modulates the frequency, rate or extent of the phosphorylation of peptidyl-serine.
Identifier: GO:0033135
Parent terms: is a regulation of protein phosphorylation
Regulates: regulates peptidyl-serine phosphorylation
Child terms with annotated genes: negative regulation of peptidyl-serine phosphorylation (7); positive regulation of peptidyl-serine phosphorylation (22); regulation of peptidyl-serine phosphorylation of STAT protein (3)
